Organism: Danio rerio
Source: Alliance of Genome Resources curated wild-type expression
Aspect: zebrafish anatomy

Genes expressed here (4):
- bmp2b (bone morphogenetic protein 2b): (Larval:Days 21-29, RNA in situ) PMID:18833299
- edar (ectodysplasin A receptor): (Larval:Days 21-29, RNA in situ) PMID:18833299
- shha (sonic hedgehog signaling molecule a): (Larval:Days 21-29, RNA in situ) PMID:18833299; (Larval:Days 21-29, RNA in situ) PMID:9753672
- sod3b (superoxide dismutase 3, extracellular b): (Adult, RT-PCR) PMID:33476796

Structure: pectoral fin lepidotrichium
Lepidotrichium which is part of the pectoral fin, forming the pectoral fin skeleton and articulating with the pectoral radials.  A pectoral lepidotrichium is composed of two hemitrichia that surround bundles of actinotrichia distally.
Identifier: ZFA:0001551
Synonyms: pectoral fin lepidotrichia; pectoral fin ray
Parent terms: is a lepidotrichium; part of pectoral fin skeleton
